Organism: Homo sapiens
Source: Rat Genome Database disease ontology annotations
Evidence codes: IAGP association of genotype and phenotype

Genes annotated directly (1):
- CACNA1S (calcium voltage-gated channel subunit alpha1 S): IAGP from ClinVar; IAGP from ClinVar PMID:10074484; IAGP from ClinVar PMID:10590402; 11 more | susceptibility, IAGP from OMIM

Disease: congenital myopathy 18
A congenital myopathy that is characterized by the onset of symptoms of muscle weakness in early childhood, including in utero and infancy and that has material basis in compound heterozygous or heterozygous mutation in the CACNA1S gene on chromosome 1q32.
Identifier: DOID:0081350
Synonyms: CMYO18; CMYP18; congenital myopathy 18 due to dihydropyridine receptor defect; congenital myopathy due to dihydropyridine receptor defect; DHPR CONGENITAL MYOPATHY; DHPRM
Parent terms: is a autosomal dominant disease; is a autosomal recessive disease; is a congenital myopathy
